Organism: Xenopus tropicalis
Source: Gene Ontology annotations
Aspect: molecular function
Evidence codes: IBA biological aspect of ancestor; IEA electronic annotation

Genes annotated directly (2):
- chac2 (ChaC, cation transport regulator homolog 2): enables, IEA; IBA
- chac1 (ChaC glutathione-specific gamma-glutamylcyclotransferase 1): enables, IEA; IBA

GO term: glutathione specific gamma-glutamylcyclotransferase activity
Catalysis of the reaction: glutathione = 5-oxoproline + L-cysteinylglycine.
Identifier: GO:0061928
Parent terms: is a amidine-lyase activity
